SN-VTR-HTH GATA3-TCF7L2 GABA, allen brain
Homo sapiens, Human Reference Atlas ASCT+B tables

Located in: brain
Organ: allen brain
References: https://doi.org/10.64898/2025.12.15.694518

Gene markers (2):
GATA3, LHX1-DT
